Organism: Homo sapiens
Source: Enrichr library Rummagene transcription factors
Set type: gene sets mined from supplementary tables of open-access papers
Resource: https://rummagene.com/

Genes (107):
MCTP2, SLC39A11, RFPL2, CAMK2D, TRIML2, TRAF3IP2, SRGN, HOXD12, OR52E4, TNFSF8, RFPL4AL1, UBA1, TRIM44, OR7A10, SYN3, BRS3, OR7A17, OLFML3, AR, USP44, PROC, SNRPN, STAB2, TMEM123, H2AC18,
LRRTM3, RAB7A, SLC10A2, GBF1, PALM2AKAP2, SYNE2, PRR16, FICD, USP12, STPG4, FOXC1, RFPL1, USP7, P2RX5, RSPRY1, IGDCC4, COG3, SRPX, ZNF398, GFOD1, PMS2, TMEM255B, SPIC, GHITM, PPP2R3A,
LMO4, KLF7, SOX6, DHDDS, ID3, SRFBP1, ANO3, PREX2, RAB4B, RAD54B, NR2F2, RUNX1, NCAPD3, ARHGEF26, SLCO1A2, MED6, RASGRF2, SNURF, ZEB2, FAM156A, PNISR, VPS26B, SOX2, GBX2, RFPL3,
ADNP, CDH10, RFPL4A, DPH6, BLMH, DPPA4, PNMA2, RASSF8, GIMAP5, FAM156B, ZNF532, AVEN, USP20, ARHGAP32, ALG9, MED12, ZC3H12B, CRABP1, MYT1, JPT1, REM2, CCDC102A, RUFY1, BARX2, EBF1,
LGALS3, H2AC19, ID2, PLIN2, GARIN5A, PPHLN1, THRA

Gene list: PMC2873957-pone.0010709.s003.xls-OCT4-only OCT4 Motif Present POU5F1
Study: PMC2873957
